increased hormone level
Mus musculus, Mouse Genome Informatics, Mammalian Phenotype annotations of single-gene genotypes

elevation in the tissue or circulating concentration of any substance, usually a peptide or steroid, that has a specific metabolic regulatory effect on the activity or behavior of cells expressing a receptor for the hormone

Identifier: MP:0014454
Synonyms: elevated hormone level
Parent terms: is a abnormal hormone level
Child terms with annotated genes: increased pituitary hormone level (124); increased adiponectin level (30); increased serotonin level (25); increased erythropoietin level (8); increased noradrenaline level (27); increased circulating hormone level (548); increased urine hormone level (4); increased acetylcholine level (3); increased adrenaline level (12); increased angiotensin II level (7)
Further genes annotated only to more specific terms: 614

Genes whose perturbation gives this phenotype (1):
- Gulp1 (GULP, engulfment adaptor PTB domain containing 1): Gulp1<tm1.2Kimj>/Gulp1<tm1.2Kimj> PMID:36870066
